microRNA set: ZNF263
Species: Homo sapiens
Database: miEAA, NPInter mature

microRNAs (8):
- hsa-miR-106a-3p
- hsa-miR-15a-3p
- hsa-miR-192-3p
- hsa-miR-218-1-3p
- hsa-miR-3189-3p
- hsa-miR-615-3p
- hsa-miR-635
- hsa-miR-636
